Organism: Mus musculus
Source: miEAA, NPInter precursor

microRNAs (4):
mmu-mir-148a, mmu-mir-152, mmu-mir-148b, mmu-mir-145a

microRNA set: NONMMUG004448
